pharyngeal pumping increased
Caenorhabditis elegans, WormBase phenotype annotations

The contraction and relaxation movements of the pharynx occur at a greater frequency compared to that observed for control animals.

Identifier: WBPhenotype:0000018
Parent terms: is a pharyngeal pumping rate variant

Genes whose perturbation gives this phenotype (12):
- apl-1 (Amyloid-beta-like protein): (RNAi) WBPaper00005169
- aak-2 (5'-AMP-activated protein kinase catalytic subunit alpha-2): (allele) WBPaper00045372
- unc-119 (Protein unc-119): (allele) WBPaper00002632
- exp-2 (BTB domain-containing protein): (allele) WB:WBVar00242463
- feh-1 (Amyloid beta A4 precursor protein-binding family B member 2-like;Protein Fe65 homolog): (RNAi) WBPaper00005169
- aak-1 (5'-AMP-activated protein kinase catalytic subunit alpha-1): (allele) WBPaper00045372
- gcp-2.1 (Glutamate carboxypeptidase 2 homolog): (allele) WBPaper00066339
- uaf-1 (Splicing factor U2AF 65 kDa subunit): (allele) WBPaper00046110
- daf-18 (Phosphatidylinositol 3,4,5-trisphosphate 3-phosphatase and dual-specificity protein phosphatase daf-18): (allele) WBPaper00061952
- mod-5 (Transporter): (allele) WBPaper00050739; (allele) WBPaper00051375
- kqt-3 (Potassium voltage-gated channel subfamily KQT member 1): (allele) WBPaper00050613
- mdf-2 (HORMA domain-containing protein;Mitotic spindle assembly checkpoint protein MAD2A): (allele) WB:WBVar00241258
